dbGaP
Organism: Homo sapiens
Source: Enrichr
Each entry lists genes mapped to variants associated with a trait.

## Migraine Disorders
Genes: LRP1, PRDM16, TRPM8

## Nasopharyngeal Neoplasms
Genes: MECOM, TNFRSF19, ITGA9, CDKN2B-AS1

## Glioma
Genes: PHLDB1, TERT, CDKN2B-AS1, RTEL1, EGFR

## Testicular Neoplasms
Genes: UCK2, KITLG, TERT, DMRT1, BAK1

## Adiposity
Genes: TRHR, TFAP2B, FTO, TBCE

## Heart Diseases
Genes: GAS2, ADGRF5, SORCS2, PLXDC2, PKP1, CNTLN

## F8 protein, human [Supplementary Concept]
Genes: STAB2, VAV2, ASIC2

## Metabolome
Genes: PYROXD2, ALMS1, AGXT2

## Hypertriglyceridemia
Genes: GCKR, BAZ1B, ZPR1

## 1-Alkyl-2-acetylglycerophosphocholine Esterase
Genes: PSRC1, APOC1, CELSR2, PLA2G7, SCARB1, LDLR, ZPR1

## Atherosclerosis
Genes: PINX1, UTP20, LDLR, SLC17A4, NUMB

## Chemokines
Genes: GRM8, PI16, EDIL3

## Osteoarthritis, Knee
Genes: BTNL2, PARD3B, DUS4L

## Blood Glucose
Genes: MTNR1B, PRDM5, ZMAT4, G6PC2

## Glucose Transporter Type 2
Genes: MTNR1B, GCKR, SLC2A2, ADCY5, IGF1, G6PC2, GLIS3, FADS1

## Aortic Aneurysm, Abdominal
Genes: LRP1, CDKN2B-AS1, DAB2IP

## Intracranial Aneurysm
Genes: EDNRA, BOLL, CNNM2, ALDH2, STARD13, BET1L, CDKN2B-AS1

## Carcinoma, Non-Small-Cell Lung
Genes: XXYLT1, PIEZO2, LAMA1, DSCAM, CMKLR1, EIF4E2

## Amyloid beta-Peptides
Genes: TOMM40, RPSAP52, CYP19A1

## Risperidone
Genes: MEIS2, TRPM1, ATF7IP2, CNTNAP5

## Vitamin E
Genes: NKAIN3, CYP4F2, P3H3, BRAF, SLC6A1, SCARB1, ZPR1

## Carcinoma, Renal Cell
Genes: EPAS1, CEP85L, SCARB1

## gamma Glutamyltransferase
Genes: EXOC3L4, HNF1A, RORA

## Depression
Genes: GRM8, CDH13, EIF3F, RORA

## Tuberculosis
Genes: AHCYL2, STXBP5, CDH13, ZNF229, PARD3B, DUSP14

## Perphenazine
Genes: RNF144A, CLMN, FHOD3, SHISA9, SOX5, ASTN2

## Abdominal Fat
Genes: NEIL3, AKAP12, STAB2, NRXN3, PIK3C2B, AMPH, RAB3GAP2

## Subcutaneous Fat
Genes: METAP1D, FLT1, NEIL3, ATP8A2, PIGL, PIK3C2B, ANKS1B, ZNF385B

## Memory, Short-Term
Genes: CHST8, ITSN2, DRD2, ANKS1B, ADGRL3, GPR137B

## Intra-Abdominal Fat
Genes: TENM3, LRRC36, CADPS, STX8

## Cleft Palate
Genes: ATXN3, SH3BP4, RASGRF2, TXNDC16

## Vitamin B 12
Genes: FUT6, CUBN, TCN1, MS4A3, FUT2, CLYBL

## Polysaccharides
Genes: FUT6, FUT8, HNF1A

## Factor VII
Genes: F7, ACBD6, ERBB4, SHISA2, LMX1A

## Frontal Lobe
Genes: ERBB4, CNTN5, ROBO2

## Benzodiazepines
Genes: LCE3E, ADGRV1, ANKS1B

## Dehydroepiandrosterone Sulfate
Genes: ARPC1A, AGK, TRIM4, ZKSCAN5

## Multiple Myeloma
Genes: DTNB, DNAH11, ULK4

## Isoxazoles
Genes: CERKL, NUBPL, PALLD, CELF4, SLCO3A1, NRG3

## Parietal Lobe
Genes: TRPM3, DNAH11, ERICH3, CSMD1

